Gene list: PMC6344081-elife-40364-supp8.xlsx-PLZF-Si-diff-expressed-genes-Up-Symbol
Species: Homo sapiens
Database: Enrichr library Rummagene signatures
Study: PMC6344081
Set type: gene sets mined from supplementary tables of open-access papers
Resource: https://rummagene.com/

Labelled up (474):
AASS, ABAT, ABCA13, ABCA6, ABCA8, ABCC4, ACAN, ACSS1, ACTA2, ACTC1, ACTN1, ACVRL1, ADAM10, ADAMTS19, ADAMTS7, ADAMTS9, ADAP1, ADARB1, ADH1A, ADH1B, ADH1C, ADRA1B, ADRB2, AFMID, AGFG2,
AKAP6, ALOX15B, ANGPT1, ANGPTL4, ANK1, ANKRD35, ANO3, AOX1, APBB2, APCDD1, APOB, APOD, APOL1, APOL2, AR, ARHGAP21, ARHGAP24, ARHGAP6, ARHGEF19, ARHGEF3, ARMC12, ARMC8, ARRDC2, ARSJ, ASB5,
ATOH8, ATP5MC2, AXIN2, B3GALT2, B3GALT4, B3GNT5, BBX, BCL2L1, BDH1, BFSP1, BMP6, C2CD2, C3, C5AR2, CA2, CADM3, CALCOCO2, CALCRL, CAMK2N1, CARMIL1, CCDC158, CCDC3, CCDC54, CCDC68, CCDC69,
CCND3, CCNYL1, CCNYL2, CCNYL3, CD302, CDKN1C, CDO1, CEBPA, CENPV, CES4A, CFLAR, CHN2, CHST2, CHST7, CIDEC, CILP2, CLDN7, CLIC6, CMIP, CMTM8, CNKSR2, CNKSR3, CNN1, COL11A1, COL8A1,
COMP, CORIN, CORO6, CPM, CPPED1, CRYAB, CTDSPL, CYP39A1, DAAM2, DAPK1, DENND3, DGKI, DIXDC1, DMD, DMPK, DNAJA4, DNAJB4, DNAJC6, DOCK9, DPEP1, DPF1, DSTN, DTX4, DUSP1, DUSP23,
DUSP4, DUSP5, EDNRA, EEPD1, EFHD1, ELN, ENAH, ENDOD1, ENPP5, ENTPD3, EPB41L4B, EPS8, ERRFI1, ETV4, EVA1C, FAM107A, FAM111A, FAM167A, FAM24A, FAM24B, FBN2, FBXL2, FCRL6, FGD4, FGF7,
FGFRL1, FGL2, FHIP1A, FKBP5, FLNA, FLVCR2, FMO3, FMO5, FNBP1L, FOS, FOSB, FOXO1, FOXS1, FRMD4B, FRY, FRYL, FRZB, FSTL3, FZD5, GALNT15, GAS1, GAS6, GCHFR, GCLC, GDF7,
GEM, GET1, GGT5, GHR, GK5, GLIS1, GLRA1, GLUL, GMNC, GPC4, GPHRA, GPHRB, GPM6B, GRB14, GREB1L, GRIA1, GRIK2, GSTT1, GTF2A1L, GUCY1B1, H2AJ, HACD2, HCK, HHIP, HIP1,
HIP1R, HIPK2, HIVEP3, HOPX, HPS5, HR, HSPB2, HSPB3, HTR7, ID1, ID3, IGF2, IGFBP2, IKZF2, IL17RE, IL18, IL27RA, IL6R, IL7R, IMPA2, INMT, INSC, IRAG1, IRAK3, IRS2,
IRX6, ISG20, ITGA1, ITGA10, ITIH3, ITSN1, KAZALD1, KBTBD12, KCNB1, KCNIP3, KCNJ2, KCNK6, KCNMB1, KCTD9, KDM1B, KIAA0040, KIAA1755, KIF13B, KIF17, KLF15, KLF5, KLHL29, KLHL3, LAMA5, LDB3,
LEP, LEPR, LGI3, LIMCH1, LIN7A, LMCD1, LMO3, LMOD1, LPAR6, LPIN3, LRRC4, LRRK2, LY75, LY75-CD302, LYVE1, MAK16, MANSC1, MAOA, MAP2, MAP3K5, MATN3, MCTP1, MFSD6, MGLL, MID2,
MINDY2, MMP19, MMP28, MMP7, MOCS1, MRAP2, MT1X, MT2A, MTSS2, MYH3, MYO16, NALCN, NAV2, NAV3, NBEAL1, NBEAL2, NCOA3, NDE1, NEBL, NEGR1, NFIA, NFKBIA, NIPAL2, NKAIN2, NOG,
NPAS1, NPAS2, NPR3, NPY2R, NR2F1, NR4A1, NRCAM, NRK, NSMF, NT5DC3, NTRK2, NUDT7, NXPH3, NYAP1, OLAH, OLFML2A, OMD, OSBPL5, OSR2, OTOGL, OVCH2, P2RX5, PALLD, PCDH7, PCDH9,
PCGF5, PCSK7, PDE8B, PDGFD, PDGFRL, PER1, PGGHG, PHACTR2, PIGZ, PIK3R1, PITPNM1, PKDCC, PLAG1, PLCE1, PLEKHA1, PLEKHA6, PLEKHA7, PLSCR4, PLXNA2, PLXNB1, PPARG, PPM1N, PPP1R14A, PPP2R2C, PPP4R4,
PRELP, PRKD1, PROSER2, PRR15, PRRG4, PSTPIP2, PTGER2, PTGER4, PTK2B, PTPRQ, PTX3, RAB11FIP1, RAMP1, RASL11A, RAVER2, REPS2, RERG, RGCC, RIMS1, RNF141, RNF144B, ROS1, RSPO1, RSPO2, RXFP1,
S1PR3, SAA1, SAA2, SAA4, SAMD5, SCNN1A, SDK1, SERPINA12, SERPINB9, SERPINF2, SHANK2, SHC4, SHISA9, SIX1, SLC26A6, SLC38A4, SLC44A1, SLC45A1, SLC46A3, SLC4A11, SLC7A2, SLITRK4, SLPI, SMAD9, SMOC1,
SOCS1, SOD3, SORBS1, SORBS2, SORT1, SPINT2, SPRY1, SPRY4, SQOR, SSB, ST6GAL1, STEAP4, STK33, STK38L, STON1, STON1-GTF2A1L, STXBP5, SUGCT, SUSD2, SVEP1, SYNGR2, SYT15, SYT15B, TACC1, TASP1,
TBC1D1, TBC1D8, TENT5B, THRB, TIMP4, TINAGL1, TIPE3, TLE2, TM6SF2, TMEM130, TMEM164, TMEM178A, TMEM255A, TMTC1, TNS2, TNS3, TOB1, TP53I11, TPD52L1, TRIM29, TRIM36, TRNP1, TRPC6, TRPV4, TSC22D3,
TSPAN15, TSPAN18, TTLL11, TTLL3, TWIST1, UBR3, UNC13B, USP53, VEPH1, VGLL3, VIT, WDR41, WFDC1, WNT2B, WSCD1, XIRP1, ZBTB16, ZC3H12C, ZDHHC2, ZEB1, ZFHX2, ZFHX4, ZFP36, ZHX3
